Organism: Homo sapiens
Source: Gene Ontology annotations
Aspect: biological process
Further genes annotated only to more specific terms: 371
Evidence codes: IDA direct assay; IMP mutant phenotype

Genes annotated directly (1):
- HMSD (histocompatibility minor serpin domain containing): involved in, IDA PMID:17409267; IMP PMID:17409267

GO term: activation of immune response
Any process that initiates an immune response.
Identifier: GO:0002253
Parent terms: is a immune system process; is a positive regulation of immune response
Child terms with annotated genes: activation of innate immune response (169); immune response-activating signaling pathway (318); complement activation (47)
